GO term: DNA topoisomerase type II (double strand cut, ATP-hydrolyzing) activity
Species: Xenopus laevis
Database: Gene Ontology annotations
Description: Catalysis of a DNA topological transformation by transiently cleaving a pair of complementary DNA strands to form a gate through which a second double-stranded DNA segment is passed, after which the severed strands in the first DNA segment are rejoined, driven by ATP hydrolysis. The enzyme changes the linking number in multiples of 2.
Identifier: GO:0003918
Synonyms: DNA topoisomerase type II activity
Parent terms: is a DNA topoisomerase activity; is a ATP-dependent activity, acting on DNA
Aspect: molecular function
Evidence codes: IEA electronic annotation

Genes annotated directly: enables, IEA (4):
top2b.S, spo11.S, top2a.L, top2b.L
